Organism: Rattus norvegicus
Source: Gene Ontology annotations
Aspect: molecular function
Evidence codes: IBA biological aspect of ancestor; IDA direct assay; IEA electronic annotation; IMP mutant phenotype; IPI physical interaction; ISO sequence orthology

Genes annotated directly (15):
- Mmp9 (matrix metallopeptidase 9): enables, IPI with Fn1 PMID:18039280
- Itga4 (integrin subunit alpha 4): enables, IMP PMID:9773789; ISO
- Ccn2 (cellular communication network factor 2): enables, IDA PMID:18167060
- Igfbp3 (insulin-like growth factor binding protein 3): enables, IBA; ISO
- Sdc4 (syndecan 4): enables, IDA PMID:11372670
- Thbs4 (thrombospondin 4): enables, IDA PMID:10956668; IEA
- Igfbp6 (insulin-like growth factor binding protein 6): enables, IBA
- Itgb1 (integrin subunit beta 1): enables, IDA PMID:1835909; IBA; ISO
- Itgb3 (integrin subunit beta 3): enables, IBA; IEA; ISO
- Igfbp5 (insulin-like growth factor binding protein 5): enables, IBA; IEA; ISO
- Comp (cartilage oligomeric matrix protein): enables, IDA PMID:12225811; IEA
- Mmp13 (matrix metallopeptidase 13): enables, IPI with Fn1 PMID:18039280
- Itga3 (integrin subunit alpha 3): enables, IDA PMID:1835909
- Mmp2 (matrix metallopeptidase 2): enables, IPI with Fn1 PMID:18039280
- Thbs3 (thrombospondin 3): enables, IEA

Genes annotated directly: enables, IEA; ISO (8):
- Ccdc80 (coiled-coil domain containing 80)
- Epha1 (Eph receptor A1)
- Fbln1 (fibulin 1)
- Hsd17b12 (hydroxysteroid (17-beta) dehydrogenase 12)
- Itgav (integrin subunit alpha V)
- Ssc5d (scavenger receptor cysteine rich family member with 5 domains)
- Thbs1 (thrombospondin 1)
- Tnfaip6 (TNF alpha induced protein 6)

Genes annotated directly: enables, ISO (14):
- Grm1 (glutamate metabotropic receptor 1)
- Lrrc15 (leucine rich repeat containing 15)
- Vegfa (vascular endothelial growth factor A)
- Ctsk (cathepsin K)
- Myoc (myocilin)
- Mfap2 (microfibril associated protein 2)
- Loxl3 (lysyl oxidase-like 3)
- Plekha2 (pleckstrin homology domain containing A2)
- Ctsl (cathepsin L)
- Ctss (cathepsin S)
- Lilrb4 (leukocyte immunoglobulin like receptor B4)
- C20h6orf15 (similar to human chromosome 6 open reading frame 15)
- Fstl3 (follistatin like 3)
- Sfrp2 (secreted frizzled-related protein 2)

GO term: fibronectin binding
Binding to a fibronectin, a group of related adhesive glycoproteins of high molecular weight found on the surface of animal cells, connective tissue matrices, and in extracellular fluids.
Identifier: GO:0001968
Parent terms: is a protein binding
